GTEx eQTL 2025
Organism: Homo sapiens
Source: Harmonizome
Significance values for all gene-SNP pairs testing likelihood that SNP affects gene expression

CD37 (chr19_49343141_T_C_b38; SNP on Chromosome 19 (Genotype Tissue Expression, rs30003))
IQGAP1 (chr15_90390451_T_C_b38; SNP on Chromosome 15 (Genotype Tissue Expression, rs62019353))
LRRC37A2 (chr17_46282133_C_T_b38; SNP on Chromosome 17 (Genotype Tissue Expression, rs79523636))
MUC16 (chr19_9048544_G_T_b38; SNP on Chromosome 19 (Genotype Tissue Expression, rs10775615))
WNT4 (chr1_22364565_A_C_b38; SNP on Chromosome 1 (Genotype Tissue Expression, rs6680239))
LPIN2 (chr18_3059807_T_C_b38; SNP on Chromosome 18 (Genotype Tissue Expression, rs9963737))
RNASEH2C (chr11_65670001_C_T_b38; SNP on Chromosome 11 (Genotype Tissue Expression, rs11227249))
IQGAP2 (chr5_76407432_G_A_b38; SNP on Chromosome 5 (Genotype Tissue Expression, rs10462540))
VARS2 (chr6_30893223_C_T_b38; SNP on Chromosome 6 (Genotype Tissue Expression, rs1264320))
THSD7A (chr7_11524704_A_G_b38; SNP on Chromosome 7 (Genotype Tissue Expression, rs10230933))
NAPRT (chr8_143601980_T_C_b38; SNP on Chromosome 8 (Genotype Tissue Expression, rs10094377))
SLITRK6 (chr13_85337526_A_G_b38; SNP on Chromosome 13 (Genotype Tissue Expression, rs60822880))
KASH5, SLC6A16 (chr19_49396380_G_A_b38; SNP on Chromosome 19 (Genotype Tissue Expression, rs7248502))
WFS1 (chr4_6277777_G_A_b38; SNP on Chromosome 4 (Genotype Tissue Expression, rs28420833))
ALDH16A1 (chr19_49464551_C_T_b38; SNP on Chromosome 19 (Genotype Tissue Expression, rs34601909))
EXOC3 (chr5_441011_G_A_b38; SNP on Chromosome 5 (Genotype Tissue Expression, rs2561681))
MYOM2 (chr8_2053586_A_G_b38; SNP on Chromosome 8 (Genotype Tissue Expression, rs1822036))
BBS2 (chr16_56476689_C_T_b38; SNP on Chromosome 16 (Genotype Tissue Expression, rs7198524))
LYAR, ZBTB49 (chr4_4285749_G_T_b38; SNP on Chromosome 4 (Genotype Tissue Expression, rs2280927))
ST20-MTHFS (chr15_79829607_T_C_b38; SNP on Chromosome 15 (Genotype Tissue Expression, rs62027960))
CPNE1 (chr20_35683652_C_T_b38; SNP on Chromosome 20 (Genotype Tissue Expression, rs11699793))
UBE2QL1 (chr5_6405565_A_G_b38; SNP on Chromosome 5 (Genotype Tissue Expression, rs17775764))
EXOC4 (chr7_133840862_A_C_b38; SNP on Chromosome 7 (Genotype Tissue Expression, rs17167304))
HIBCH (chr2_190334001_A_C_b38; SNP on Chromosome 2 (Genotype Tissue Expression, rs291430))
SPMIP8 (chr16_57985349_G_C_b38; SNP on Chromosome 16 (Genotype Tissue Expression, rs2304486))
GFOD1 (chr6_13407348_T_C_b38; SNP on Chromosome 6 (Genotype Tissue Expression, rs558126))
PKMYT1 (chr20_64209498_C_G_b38; SNP on Chromosome 20 (Genotype Tissue Expression, rs750799))
NMRAL1 (chr16_4473207_G_A_b38; SNP on Chromosome 16 (Genotype Tissue Expression, rs4785967))
PGAP6 (chr16_377820_C_T_b38; SNP on Chromosome 16 (Genotype Tissue Expression, rs12922073))
SLC5A11 (chr16_24820406_C_T_b38; SNP on Chromosome 16 (Genotype Tissue Expression, rs2287783))
